Organism: Danio rerio
Source: Gene Ontology annotations
Aspect: cellular component
Evidence codes: IBA biological aspect of ancestor; IEA electronic annotation

Genes annotated directly (3):
- pole: part of, IEA; IBA
- pole2: part of, IEA
- pole4: part of, IBA

GO term: epsilon DNA polymerase complex
A heterotetrameric DNA polymerase complex that catalyzes processive DNA synthesis in the absence of PCNA, but is further stimulated in the presence of PCNA. The complex contains a large catalytic subunit and three small subunits, and is best characterized in Saccharomyces, in which the subunits are named Pol2p, Dpb2p, Dpb3p, and Dpb4p. Some evidence suggests that DNA polymerase epsilon is the leading strand polymerase; it is also involved in nucleotide-excision repair and mismatch repair.
Identifier: GO:0008622
Synonyms: DNA polymerase epsilon complex
Parent terms: is a DNA polymerase complex; is a nuclear protein-containing complex; part of nuclear chromosome
